Organism: Mus musculus
Source: Gene Ontology annotations
Aspect: biological process
Evidence codes: IBA biological aspect of ancestor; IEA electronic annotation; IMP mutant phenotype; ISO sequence orthology; ISS sequence or structural similarity

Genes annotated directly (12):
- Acer2 (alkaline ceramidase 2): involved in, IEA; ISO
- Cyp1b1 (cytochrome P450, family 1, subfamily b, polypeptide 1): involved in, IMP PMID:23568032
- Efna1 (ephrin A1): involved in, IEA; ISO
- Epha2 (Eph receptor A2): involved in, ISS; IEA; ISO
- Hrg (histidine-rich glycoprotein): involved in, ISS; ISO
- Jam3 (junction adhesion molecule 3): involved in, IEA; ISO
- Muc1 (mucin 1, transmembrane): involved in, ISO
- Nexmif (neurite extension and migration factor): involved in, IBA; ISO; IEA
- Ptk2 (PTK2 protein tyrosine kinase 2): involved in, ISS; ISO
- Ptpn11 (protein tyrosine phosphatase, non-receptor type 11): acts upstream of or within, IMP PMID:23509158 | involved in, ISS; IEA; ISO
- Serpine1 (serine (or cysteine) peptidase inhibitor, clade E, member 1): involved in, ISO
- Snai2 (snail family zinc finger 2): acts upstream of, ISO

Further genes annotated to more specific terms (2):
- Swap70 (SWA-70 protein)
- Wnk1 (WNK lysine deficient protein kinase 1)

GO term: negative regulation of cell adhesion mediated by integrin
Any process that stops, prevents, or reduces the frequency, rate, or extent of cell adhesion mediated by integrin.
Identifier: GO:0033629
Synonyms: negative regulation of cell adhesion mediated by integrin complex
Parent terms: is a negative regulation of cell adhesion; is a regulation of cell adhesion mediated by integrin
Regulates: negatively regulates cell adhesion mediated by integrin
Child terms with annotated genes: negative regulation of cell-cell adhesion mediated by integrin (2)
